Organism: Xenopus tropicalis
Source: Alliance of Genome Resources disease annotations
Evidence codes: IEA electronic annotation

Associated genes (172):
- LOC100135405: marker via orthology, IEA based on COMT (Hsa)
- comt: marker via orthology, IEA based on COMT (Hsa)
- trim29: implicated via orthology, IEA based on TRIM29 (Hsa)
- tlr2: implicated via orthology, IEA based on TLR2 (Hsa)
- ywhaq: marker via orthology, IEA based on SFN (Hsa)
- LOC105946938: marker via orthology, IEA based on IL1B (Hsa)
- ube2i: marker via orthology, IEA based on UBE2I (Hsa)
- aurka: marker via orthology, IEA based on AURKA (Hsa)
- vegfd: marker via orthology, IEA based on VEGFD (Hsa)
- dusp1: marker via orthology, IEA based on DUSP1 (Hsa)
- serpine1: implicated via orthology, IEA based on SERPINE1 (Hsa)
- ptgs2: marker via orthology, IEA based on PTGS2 (Hsa) | implicated via orthology, IEA based on PTGS2 (Hsa)
- cdk1: implicated via orthology, IEA based on CDK1 (Hsa)
- top2a: marker via orthology, IEA based on TOP2A (Hsa)
- nqo1: implicated via orthology, IEA based on Nqo1 (Rno)
- kit: marker via orthology, IEA based on KIT (Hsa)
- cdc25a: implicated via orthology, IEA based on CDC25A (Hsa)
- kdm5b: marker via orthology, IEA based on KDM5B (Hsa)
- fhit: implicated via orthology, IEA based on FHIT (Hsa)
- timp3 (TIMP metallopeptidase inhibitor 3): implicated via orthology, IEA based on TIMP3 (Hsa)
- krt61: marker via orthology, IEA based on Krt5 (Rno)
- vhl: marker via orthology, IEA based on Vhl (Rno)
- msh6: marker via orthology, IEA based on MSH6 (Hsa)
- hsp70: implicated via orthology, IEA based on HSPA1A (Hsa)
- ncstn: implicated via orthology, IEA based on Ncstn (Mmu)
- gstm1: implicated via orthology, IEA based on GSTM1 (Hsa)
- ifng: marker via orthology, IEA based on IFNG (Hsa)
- ephx1: implicated via orthology, IEA based on EPHX1 (Hsa)
- ctnna1: marker via orthology, IEA based on CTNNA1 (Hsa)
- cxcr2: implicated via orthology, IEA based on CXCR2 (Hsa)
- hk1: implicated via orthology, IEA based on Hk1 (Rno)
- XB22062350: implicated via orthology, IEA based on NAT2 (Hsa)
- fgfr2: implicated via orthology, IEA based on FGFR2 (Hsa)
- casp3.2: marker via orthology, IEA based on CASP3 (Hsa)
- LOC100490385: marker via orthology, IEA based on Gstp1 (Rno) | implicated via orthology, IEA based on GSTP1 (Hsa)
- wnt7b: marker via orthology, IEA based on WNT7B (Hsa)
- fgf1: implicated via orthology, IEA based on FGF1 (Hsa)
- brca1: implicated via orthology, IEA based on BRCA1 (Hsa)
- rhoc: marker via orthology, IEA based on RHOA (Hsa)
- bax: marker via orthology, IEA based on BAX (Hsa)
- hspa1l: implicated via orthology, IEA based on HSPA1A (Hsa)
- fn1: marker via orthology, IEA based on FN1 (Hsa)
- cdh3: marker via orthology, IEA based on Cdh1 (Rno); IEA based on CDH1 (Hsa)
- LOC101730710: implicated via orthology, IEA based on GSTP1 (Hsa) | marker via orthology, IEA based on Gstp1 (Rno)
- tp53: marker via orthology, IEA based on TP53 (Hsa)
- eef1e1: marker via orthology, IEA based on EEF1E1 (Hsa)
- mlh1: marker via orthology, IEA based on MLH1 (Hsa)
- col6a3: marker via orthology, IEA based on COL6A3 (Hsa)
- tff3: marker via orthology, IEA based on TFF1 (Hsa)
- tert: implicated via orthology, IEA based on TERT (Hsa)
- LOC100494903: marker via orthology, IEA based on ICAM1 (Hsa)
- fgfr3: implicated via orthology, IEA based on FGFR3 (Hsa)
- bcl2l1: marker via orthology, IEA based on BCL2L1 (Hsa)
- apex1: implicated via orthology, IEA based on APEX1 (Hsa)
- faslg: implicated via orthology, IEA based on FASLG (Hsa)
- amacr: implicated via orthology, IEA based on AMACR (Hsa)
- fas (Fas cell surface death receptor): implicated via orthology, IEA based on FAS (Hsa)
- tyms: implicated via orthology, IEA based on Tyms (Rno)
- LOC100494223: marker via orthology, IEA based on S100B (Hsa), S100b (Rno)
- cav1: marker via orthology, IEA based on CAV1 (Hsa)
- ctsb: marker via orthology, IEA based on CTSB (Hsa)
- xrcc1: implicated via orthology, IEA based on XRCC1 (Hsa)
- sparc (secreted protein, acidic, cysteine-rich (osteonectin)): marker via orthology, IEA based on SPARC (Hsa)
- mgmt: implicated via orthology, IEA based on MGMT (Hsa)
- smad4: marker via orthology, IEA based on SMAD4 (Hsa)
- LOC100485927 (toll-like receptor 2 type-2): implicated via orthology, IEA based on TLR2 (Hsa)
- fgf2: implicated via orthology, IEA based on FGF2 (Hsa)
- atp5mc2: implicated via orthology, IEA based on ATP5MC2 (Hsa)
- phb1: marker via orthology, IEA based on Phb1 (Rno)
- e2f1: marker via orthology, IEA based on E2F1 (Hsa)
- tp73: marker via orthology, IEA based on TP73 (Hsa)
- rassf1: implicated via orthology, IEA based on RASSF1 (Hsa)
- myc: implicated via orthology, IEA based on MYC (Hsa) | marker via orthology, IEA based on MYC (Hsa)
- ralbp1: marker via orthology, IEA based on RALBP1 (Hsa)
- vegfb: marker via orthology, IEA based on VEGFA (Hsa)
- tp63: marker via orthology, IEA based on TP63 (Hsa)
- map2k4: implicated via orthology, IEA based on MAP2K4 (Hsa)
- rhoa.2: marker via orthology, IEA based on RHOA (Hsa)
- LOC105946059: implicated via orthology, IEA based on EPHX1 (Hsa)
- gstt1: implicated via orthology, IEA based on GSTT1 (Hsa)
- cd82: marker via orthology, IEA based on CD82 (Hsa)
- ccng1: marker via orthology, IEA based on CCNG1 (Hsa)
- fanca: implicated via orthology, IEA based on FANCA (Hsa)
- tymp: marker via orthology, IEA based on TYMP (Hsa)
- dapk1: implicated via orthology, IEA based on DAPK1 (Hsa)
- casp9: implicated via orthology, IEA based on CASP9 (Hsa)
- retn.3: marker via orthology, IEA based on RETN (Hsa)
- LOC100494743: marker via orthology, IEA based on ICAM1 (Hsa)
- tgfbr1: implicated via orthology, IEA based on TGFBR1 (Hsa)
- srsf9: marker via orthology, IEA based on SRSF9 (Hsa)
- mmp9.2: marker via orthology, IEA based on MMP9 (Hsa)
- pms2: implicated via orthology, IEA based on PMS2 (Hsa)
- XB5802829: marker via orthology, IEA based on ANG (Hsa)
- kdm4a: marker via orthology, IEA based on KDM4A (Hsa)
- sod2: marker via orthology, IEA based on SOD2 (Hsa)
- krt78.9: marker via orthology, IEA based on Krt5 (Rno)
- ccne1: marker via orthology, IEA based on CCNE1 (Hsa)
- mdm2: marker via orthology, IEA based on MDM2 (Hsa)
- prkca: marker via orthology, IEA based on PRKCA (Hsa)
- axin1: implicated via orthology, IEA based on AXIN1 (Hsa)
- bcl2: implicated via orthology, IEA based on BCL2 (Hsa) | marker via orthology, IEA based on BCL2 (Hsa)
- cyp1a1: marker via orthology, IEA based on CYP1A1 (Hsa)
- rras (RAS related): implicated via orthology, IEA based on RAS1 (Sce)
- thbs1: marker via orthology, IEA based on THBS1 (Hsa)
- tnfrsf10b: implicated via orthology, IEA based on TNFRSF10A (Hsa)
- ctnnb1: marker via orthology, IEA based on CTNNB1 (Hsa) | implicated via orthology, IEA based on Ctnnb1 (Mmu)
- cd44: marker via orthology, IEA based on CD44 (Hsa)
- mmp2: marker via orthology, IEA based on MMP2 (Hsa)
- muc1 (mucin 1, cell surface associated): marker via orthology, IEA based on MUC1 (Hsa)
- egfr: marker via orthology, IEA based on EGFR (Hsa)
- esr2: marker via orthology, IEA based on ESR2 (Hsa)
- cd9: marker via orthology, IEA based on CD9 (Hsa)
- LOC100494927: marker via orthology, IEA based on SPINK1 (Hsa)
- kras: implicated via orthology, IEA based on KRAS (Hsa)
- f2: marker via orthology, IEA based on F2 (Hsa)
- msh2: implicated via orthology, IEA based on MSH2 (Hsa) | marker via orthology, IEA based on MSH2 (Hsa)
- kdm4b: marker via orthology, IEA based on KDM4B (Hsa)
- erbb2: marker via orthology, IEA based on ERBB2 (Hsa) | implicated via orthology, IEA based on ERBB2 (Hsa)
- cdkn1b: marker via orthology, IEA based on CDKN1B (Hsa)
- pten: implicated via orthology, IEA based on PTEN (Hsa), Pten (Mmu) | marker via orthology, IEA based on PTEN (Hsa)
- slc11a1: implicated via orthology, IEA based on SLC11A1 (Hsa)
- cdh1: marker via orthology, IEA based on CDH1 (Hsa); IEA based on Cdh1 (Rno)
- LOC100495470: implicated via orthology, IEA based on MUC5B (Hsa)
- il1b: marker via orthology, IEA based on IL1B (Hsa)
- akt1: marker via orthology, IEA based on AKT1 (Hsa)
- kdr: marker via orthology, IEA based on KDR (Hsa) | implicated via orthology, IEA based on KDR (Hsa)
- rela: marker via orthology, IEA based on RELA (Hsa)
- mre11: implicated via orthology, IEA based on MRE11 (Hsa)
- nos3: marker via orthology, IEA based on NOS3 (Hsa)
- mtr: implicated via orthology, IEA based on MTR (Hsa)
- hras: implicated via orthology, IEA based on HRAS (Hsa) | marker via orthology, IEA based on HRAS (Hsa)
- cbx7 (chromobox 7): marker via orthology, IEA based on CBX7 (Hsa)
- cyp1b1: marker via orthology, IEA based on CYP1B1 (Hsa)
- cdkn2b: implicated via orthology, IEA based on CDKN2B (Hsa) | marker via orthology, IEA based on CDKN2A (Hsa)
- runx3: implicated via orthology, IEA based on RUNX3 (Hsa)
- areg: marker via orthology, IEA based on AREG (Hsa)
- ccnd1: marker via orthology, IEA based on CCND1 (Hsa)
- mmp1: implicated via orthology, IEA based on MMP1 (Hsa) | marker via orthology, IEA based on MMP1 (Hsa)
- pmf1: implicated via orthology, IEA based on PMF1 (Hsa)
- hspa1b: implicated via orthology, IEA based on HSPA1A (Hsa)
- mthfr: implicated via orthology, IEA based on MTHFR (Hsa)
- ezh2: marker via orthology, IEA based on EZH2 (Hsa)
- ca9: marker via orthology, IEA based on CA9 (Hsa)
- rras2: implicated via orthology, IEA based on RAS1 (Sce)
- cdc25b: marker via orthology, IEA based on CDC25B (Hsa)
- comt.2: marker via orthology, IEA based on COMT (Hsa)
- rrm2.2: marker via orthology, IEA based on RRM2 (Hsa), Rrm2 (Rno)
- jup: marker via orthology, IEA based on JUP (Hsa)
- plk1: implicated via orthology, IEA based on PLK1 (Hsa) | marker via orthology, IEA based on PLK1 (Hsa)
- cdk4: marker via orthology, IEA based on Cdk4 (Rno) | implicated via orthology, IEA based on CDK4 (Hsa)
- cdh13: implicated via orthology, IEA based on CDH13 (Hsa)
- dnmt1 (DNA methyltransferase 1): marker via orthology, IEA based on DNMT1 (Hsa)
- chek2: implicated via orthology, IEA based on CHEK2 (Hsa) | marker via orthology, IEA based on Chek2 (Rno)
- mki67: marker via orthology, IEA based on Mki67 (Rno)
- xdh: implicated via orthology, IEA based on XDH (Hsa)
- erbb4 (erb-b2 receptor tyrosine kinase 4): marker via orthology, IEA based on ERBB4 (Hsa)
- timp2: marker via orthology, IEA based on TIMP2 (Hsa)
- kiss1: marker via orthology, IEA based on KISS1 (Hsa)
- pparg: marker via orthology, IEA based on Pparg (Rno)
- nme2: marker via orthology, IEA based on NME1 (Hsa), NME2 (Hsa)
- mmp13l: marker via orthology, IEA based on MMP13 (Hsa)
- ercc2: implicated via orthology, IEA based on ERCC2 (Hsa)
- birc5: marker via orthology, IEA based on BIRC5 (Hsa)
- socs1: implicated via orthology, IEA based on SOCS1 (Hsa)
- vegfa: marker via orthology, IEA based on VEGFA (Hsa)
- hmbs: marker via orthology, IEA based on HMBS (Hsa)
- wif1: implicated via orthology, IEA based on WIF1 (Hsa)
- LOC100496615: marker via orthology, IEA based on ANG (Hsa)
- sox4: implicated via orthology, IEA based on SOX4 (Hsa)
- erbb3: marker via orthology, IEA based on ERBB3 (Hsa)
- rb1: implicated via orthology, IEA based on RB1 (Hsa) | marker via orthology, IEA based on RB1 (Hsa)
- sult1a1: implicated via orthology, IEA based on SULT1A1 (Hsa)

Further genes annotated to more specific terms (3):
sf3b1 kdm6a ca2

Disease: urinary bladder cancer
An urinary system cancer that results in malignant growth located in the urinary bladder.
Identifier: DOID:11054
Synonyms: bladder cancer; bladder cancers; cancer of bladder; cancer of the bladder; malignant tumor of urinary bladder; tumor of the bladder
Parent terms: is a urinary system cancer; is a Urinary Bladder Neoplasm
Child terms with annotated genes: bladder carcinoma (6)
